Organism: Homo sapiens
Source: Enrichr library Rummagene signatures
Set type: gene sets mined from supplementary tables of open-access papers
Resource: https://rummagene.com/

Labelled up (53):
- ALDOA (aldolase, fructose-bisphosphate A)
- AP2S1 (adaptor related protein complex 2 subunit sigma 1)
- AQP3 (aquaporin 3 (Gill blood group))
- BCL2L11 (BCL2 like 11)
- BSG (basigin (Ok blood group))
- BTG1 (BTG anti-proliferation factor 1)
- BTG2 (BTG anti-proliferation factor 2)
- BTG3 (BTG anti-proliferation factor 3)
- CASP3 (caspase 3)
- CCNE1 (cyclin E1)
- CDC34 (cell division cycle 34, ubiquitin conjugating enzyme)
- CDK2 (cyclin dependent kinase 2)
- CHKA (choline kinase alpha)
- CHRNA5 (cholinergic receptor nicotinic alpha 5 subunit)
- CNP (2',3'-cyclic nucleotide 3' phosphodiesterase)
- CREG1 (cellular repressor of E1A stimulated genes 1)
- CTSL (cathepsin L)
- CTSV (cathepsin V)
- DNAJB1 (DnaJ heat shock protein family (Hsp40) member B1)
- EIF5 (eukaryotic translation initiation factor 5)
- EPHX1 (epoxide hydrolase 1)
- FEN1 (flap structure-specific endonuclease 1)
- GAL (galanin and GMAP prepropeptide)
- GCH1 (GTP cyclohydrolase 1)
- GGH (gamma-glutamyl hydrolase)
- GLS (glutaminase)
- GPX3 (glutathione peroxidase 3)
- GRINA (glutamate ionotropic receptor NMDA type subunit associated protein 1)
- H2AX (H2A.X variant histone)
- HMOX1 (heme oxygenase 1)
- IGFBP2 (insulin like growth factor binding protein 2)
- JUNB (JunB proto-oncogene, AP-1 transcription factor subunit)
- MGAT1 (alpha-1,3-mannosyl-glycoprotein 2-beta-N-acetylglucosaminyltransferase)
- NAT1 (N-acetyltransferase 1)
- NAT2 (N-acetyltransferase 2)
- NTRK3 (neurotrophic receptor tyrosine kinase 3)
- NXF1 (nuclear RNA export factor 1)
- OLFM1 (olfactomedin 1)
- PARP2 (poly(ADP-ribose) polymerase 2)
- PLCL1 (phospholipase C like 1 (inactive))
- POLE3 (DNA polymerase epsilon 3, accessory subunit)
- PRKACA (protein kinase cAMP-activated catalytic subunit alpha)
- PRKCD (protein kinase C delta)
- PRPF3 (pre-mRNA processing factor 3)
- PSMC3 (proteasome 26S subunit, ATPase 3)
- PTPRD (protein tyrosine phosphatase receptor type D)
- RAB27A (RAB27A, member RAS oncogene family)
- RET (ret proto-oncogene)
- RFC4 (replication factor C subunit 4)
- SLC25A4 (solute carrier family 25 member 4)
- SPR (sepiapterin reductase)
- SQSTM1 (sequestosome 1)
- STK25 (serine/threonine kinase 25)

Gene list: PMC5364060-NIHMS808256-supplement-supp table1.xlsx-LG1 Pathways Down - Genes-UV Response Up
Study: PMC5364060
